Organism: Homo sapiens
Source: ChEA3 tissue library, cervix
Content: genes co-expressed with the factor in samples of this tissue

Co-expressed genes (300):
PRICKLE3, PPAN, PELP1, DDX54, NHLH1, TCOF1, SPOUT1, KCNK7, DHX37, ZNF296, TJAP1, SLC35C1, CCDC12, TEAD4, NPRL3, OTX1, CCNP, SRRT, ALG3, BGLAP, RPS2P35, CHERP, RNF44, AKAP8, RRP1,
SETD1A, SUGP1, RP4-583P15.14, RANBP3, CCDC166, ADM5, GRINA, SAP25, AMH, KRI1, RHOV, CCDC116, CLASRP, C1QTNF12, SLC25A22, TSKU, PTBP1, ZNF335, RNF126, CBX4, ADAMTSL5, UBAP2L, ZC3H18, PES1, KCNQ4,
CRTC2, LLNLR-304A6.2, UBALD1, RP1-169K13.3, PVRIG2P, SLC25A39, ZIC2, INPP5E, CARS2, SNAPC4, PRMT7, ST6GALNAC4, CCNO, MRPL4, TRMT1, RNF220, PLK1, TLE3, DRD4, MAP3K10, TLX3, FAM174C, B4GALT3, TFAP2A, RRP9,
SCYL1, CCDC137, SF3A2, RP11-317N8.4, SGTA, CDC42EP1, MIF, PUF60, MEF2B, RP11-618P17.4, QRICH1, PRR14, AMHR2, MAP1S, FAM222A, RTN4RL2, CDK16, NECAB3, ZNF628, ATP6V0C, KIF22, PHYHIP, MEPCE, AC009299.5, MTG2,
XAB2, PEX14, AC006011.4, GNB1L, MBD6, ISL2, NR2F6, CBX8, TAF4, MEIOSIN, CRYBB2, PPP1R14D, PTPN23, ZNF777, IMPDH1, SIX2, FLAD1, ZC3H3, SOX12, HOXC6, RBM10, REXO1, MLF2, KMT5C, MRPL23,
AKT1S1, DNAAF8, RP11-174O3.1, MNX1, DNAJA3, CPSF7, RP11-540B6.2, DOHH, RP11-80H5.5, PPP1R26, ATN1, ARMC6, GOLGA8UP, NUP62, HMG20B, NLE1, C6orf136, CDIP1, RPP25, CDK9, PRR22, SLC25A6, GADD45GIP1, FBRSL1, RP11-815J4.7,
DDX23, SF3A1, IGHMBP2, HAUS7, BYSL, PDE6G, AUP1, RPUSD2, CAMSAP3, MIER2, EXOSC5, RPAP1, SART1, TOMM40, PRCC, DEAF1, BCL9, SOX18, GRIN2D, GEMIN4, PUS1, NKD2, EIF3B, YJEFN3, URGCP,
ATXN7L2, BARX1, HOXC9, SLC6A9, SETD1B, USP21, CBX2, RTN4R, ATP13A1, HEY2, NICOL1, EXOSC4, CITED4, AC112497.1, ATXN2L, NCLN, CACNG3, AGAP3, SLC2A8, ABCC11, MPV17L2, INO80E, DUS3L, SRM, LTBR,
RP11-831H9.11, UBTF, GPATCH4, PKN3, TIMM44, MCAT, RP11-159J3.1, TRAF2, SMARCA4, ORAI1, CCDC124, MON1A, UBE2O, HERC2P10, HOXC13, NFYC, DMPK, CH507-42P11.8, B4GALT2, HUS1B, ABCD1, NSMF, PLK5, FCHO1, RAVER1,
CLUH, CHAF1A, ZNF653, DNAAF5, CACTIN, CCDC86, SNAI1, RPLP2P1, DUSP9, CTRL, LRFN1, MAP2K7, AKAP8L, GGN, RP13-128O4.3, PHF23, MMP15, GRIN1, HPDL, DAZAP1, NOC4L, ATG4D, PITX3, TTC9B, EFNA2,
RHOT1P3, CARM1, TUFM, SF3B4, ZNF282, ZMYND19, MYL11, PPRC1, RCE1, ZNF526, ENTREP3, TARBP2, RPL8, RPS16P9, POLR1G, THOP1, NMT1, SURF6, USF2, CDC34, SUV39H1, P2RY11, PAK4, TRAP1, GATA2,
RPL36, RTL8A, RORC, NEURL1, GSK3A, NOC2L, RP11-977G19.10, PCGF2, PCIF1, SPIRE2, CNOT3, PTGES2, ACOT8, DPH2, RBM42, CTD-2410N18.5, UBE2M, AC009065.1, POLR2A, NDUFS8, BICRA, PHF12, AC005077.14, TRIM28, TIMM17B

Transcription factor: LHX3 (LIM homeobox 3)
